multiple epiphyseal dysplasia 5
Danio rerio, Alliance of Genome Resources disease annotations

A multiple epiphyseal dysplasia that has material basis in heterozygous mutation in the MATN3 gene on chromosome 2p24.

Identifier: DOID:0070299
Synonyms: BHMED; bilateral hereditary microepiphyseal dysplasia; EDM5; multiple epiphyseal dysplasia, MATN3-related; MULTIPLE EPIPHYSEAL DYSPLASIA TYPE 5
Parent terms: is a autosomal dominant disease; is a multiple epiphyseal dysplasia
Evidence codes: IEA electronic annotation

Associated genes (2):
- matn3b (matrilin 3b): implicated via orthology, IEA based on MATN3 (Hsa), Matn3 (Mmu)
- matn3a (matrilin 3a): implicated via orthology, IEA based on MATN3 (Hsa), Matn3 (Mmu)
